Organism: Homo sapiens
Source: Harmonizome
Biomolecular interactions between metabolites and proteins, such as processing enzymes, curated from literature

## L-Alpha-aminobutyric acid
An optically active form of alpha-aminobutyric acid having L-configuration. (Chemical Entities of Biological Interest Ontology, CHEBI_35619)
Genes: EGF, GATM

## D-Xylulose 1-phosphate
Genes: KHK

## (+)-trans-Carveol
Genes: CYP2C19, CYP2C9

## gamma-Glutamyl-beta-aminopropiononitrile
A nitrile that is L-glutamine in which one of the hydrogens attached to the amide nitrogen is replaced by a 2-cyanoethyl group. (Chemical Entities of Biological Interest Ontology, CHEBI_28092)
Genes: GGT1, GGT5, GGT6, GGT7

## Alpha-Linolenoyl-CoA
An unsaturated fatty acyl-CoA that results from the formal condensation of the thiol group of coenzyme A with the carboxy group of alpha-linolenic acid. (Chemical Entities of Biological Interest Ontology, CHEBI_51985)
Genes: ACOT1, ACOT2, ACOT4, ACOT7, ACOT8, BAAT

## Presqualene diphosphate
A triterpenyl phosphate that has formula C30H52O7P2. (Chemical Entities of Biological Interest Ontology, CHEBI_15442)
Genes: FDFT1

## Dimethyl sulfoxide
A 2-carbon sulfoxide in which the sulfur atom has two methyl substituents. (Chemical Entities of Biological Interest Ontology, CHEBI_28262)
Genes: CYP2C19, CYP2D6, CYP3A4

## Trans-2-all-cis-6,9,12,15,18,21-tetracosaheptaenoyl-CoA
Genes: ACOX1, ACOX3, HADHA

## 2-Amino-4-oxo-6-(1',2'-dioxoprolyl)-7,8-dihydroxypteridine
Genes: PTS

## Decyl alcohol
Genes: AGPS, AWAT1, AWAT2, FAR1, FAR2

## Ethyl pyruvate
Genes: TNF

## D-Myo-inositol 4-phosphate
Genes: IMPA1, IMPA2, BPNT2, INPP1

## N6-Acetyl-L-lysine
An N(6)-acyl-L-lysine where the N(6)-acyl group is acetyl. (Chemical Entities of Biological Interest Ontology, CHEBI_17752)
Genes: GLYAT, GLYATL1, GLYATL2

## PG(18:3(6Z,9Z,12Z)/18:3(9Z,12Z,15Z))
Genes: LPGAT1

## 5-Deoxyribose-1-phosphate
Genes: TYMP

## CL(18:2(9Z,12Z)/18:2(9Z,12Z)/18:2(9Z,12Z)/18:2(9Z,12Z))
Genes: APOH, CRLS1, LCLAT1

## Prostaglandin F2a
Genes: CBR1, CBR3, HPGD

## CL(20:3(5Z,8Z,11Z)/20:3(5Z,8Z,11Z)/18:2(9Z,12Z)/18:2(9Z,12Z))
Genes: APOH, CRLS1, LCLAT1

## Thiamine triphosphate
Trianion of thiamine(1+) diphosphate arising from deprotonation of the four OH groups of the triphosphate. (Chemical Entities of Biological Interest Ontology, CHEBI_58938)
Genes: THTPA, TPK1

## 2-Hydroxyestrone-4-S-glutathione
Genes: GSTT2

## PG(18:1(11Z)/20:3(8Z,11Z,14Z))
Genes: LPGAT1

## CL(18:2(9Z,12Z)/20:4(5Z,8Z,11Z,14Z)/20:4(5Z,8Z,11Z,14Z)/20:4(5Z,8Z,11Z,14Z))
Genes: APOH, CRLS1, LCLAT1

## CL(22:6(4Z,7Z,10Z,13Z,16Z,19Z)/20:2(11Z,14Z)/18:2(9Z,12Z)/18:2(9Z,12Z))
Genes: APOH, CRLS1, LCLAT1

## Acetyl-N-formyl-5-methoxykynurenamine
Genes: IDO1, IDO2

## Guanosine 3'-diphosphate 5'-triphosphate
A guanosine bisphosphate having a diphosphate at the 3'-position and a triphosphate at the 5'-position. (Chemical Entities of Biological Interest Ontology, CHEBI_16690)
Genes: PRUNE1

## beta-Alanyl-L-lysine
A dipeptide consisting of beta-alanine and L-lysine units joined by a peptide linkage. (Chemical Entities of Biological Interest Ontology, CHEBI_27749)
Genes: CARNS1

## Methyl beta-D-glucopyranoside
A beta-D-glucopyranoside having a methyl substituent at the anomeric position. (Chemical Entities of Biological Interest Ontology, CHEBI_320055)
Genes: MBL2

## All-trans-hexaprenyl diphosphate
A hexaprenyl diphosphate that has formula C30H52O7P2. (Chemical Entities of Biological Interest Ontology, CHEBI_17528)
Genes: COQ2

## 3a,11b,21-Trihydroxy-20-oxo-5b-pregnan-18-al
Genes: AKR1C4

## Fructose 1-phosphate
A ketohexose monophosphate consisting of fructose having a phosphate group located at the 1-position (Chemical Entities of Biological Interest Ontology, CHEBI_78737)
Genes: ALDOA, ALDOB, ALDOC, KHK


Collection: HMDB Metabolites of Enzymes
